# Keratitis, Herpetic

Organism: Homo sapiens
Source: Harmonizome dataset DisGeNET Gene-Disease Associations
Set type: disease
Association: gene-disease associations curated from genetic association studies
Measurement: genetic association by data aggregation from genome-wide association and other genetic association studies

disease cluster belonging to disease group unknown (Genetic Association Database)

Genes (23):
- IL1B (interleukin 1 beta)
- MMP9 (matrix metallopeptidase 9)
- MMP2 (matrix metallopeptidase 2)
- PIK3CG (phosphatidylinositol-4,5-bisphosphate 3-kinase catalytic subunit gamma)
- VEGFA (vascular endothelial growth factor A)
- SLC7A2 (solute carrier family 7 member 2)
- PIK3CB (phosphatidylinositol-4,5-bisphosphate 3-kinase catalytic subunit beta)
- SFTPD (surfactant protein D)
- HLA-A (major histocompatibility complex, class I, A)
- IFNB1 (interferon beta 1)
- FBXW7 (F-box and WD repeat domain containing 7)
- TNFRSF14 (TNF receptor superfamily member 14)
- PIK3CA (phosphatidylinositol-4,5-bisphosphate 3-kinase catalytic subunit alpha)
- LAG3 (lymphocyte activating 3)
- PIK3CD (phosphatidylinositol-4,5-bisphosphate 3-kinase catalytic subunit delta)
- APOE (apolipoprotein E)
- NECTIN1 (nectin cell adhesion molecule 1)
- CXCL10 (C-X-C motif chemokine ligand 10)
- LAT (linker for activation of T cells)
- ACKR1 (atypical chemokine receptor 1 (Duffy blood group))
- THBS1 (thrombospondin 1)
- TNF (tumor necrosis factor)
- CD274 (CD274 molecule)

Link: https://www.disgenet.org/browser/0/1/0/C0019357
